positive regulation of tumor necrosis factor (ligand) superfamily member 11 production
Gallus gallus, Gene Ontology annotations

Any process that activates or increases the frequency, rate or extent of tumor necrosis factor (ligand) superfamily member 11 production.

Identifier: GO:2000309
Synonyms: positive regulation of RANKL production; positive regulation of TNFSF11 production
Parent terms: is a positive regulation of tumor necrosis factor superfamily cytokine production; is a regulation of tumor necrosis factor (ligand) superfamily member 11 production
Regulates: positively regulates tumor necrosis factor (ligand) superfamily member 11 production
Aspect: biological process
Evidence codes: IEA electronic annotation

Genes annotated directly (1):
- INFG (interferon gamma): involved in, IEA
